regulation of epidermis development
Macaca mulatta, Gene Ontology annotations

Any process that modulates the frequency, rate or extent of epidermis development.

Identifier: GO:0045682
Synonyms: regulation of epidermal development
Parent terms: is a regulation of developmental process
Regulates: regulates epidermis development
Child terms with annotated genes: regulation of epidermal cell differentiation (42); negative regulation of epidermis development (6); positive regulation of epidermis development (23)
Aspect: biological process
Evidence codes: IEA electronic annotation

Genes annotated directly (1):
- SGPP1 (sphingosine-1-phosphate phosphatase 1): involved in, IEA

Further genes annotated to more specific terms (43):
FOXC1, SULT2B1, GDF3, ROCK2, LOC716890, ERRFI1, OVOL3, KRT2, NCOA3, BMP4, PRKCH, VDR, DSP, OVOL2, ZFP36L1, SFN, KRT84, TRIM16, KLF7, COPS3, PKP1, SFRP4, MACROH2A1, ABCA12, MAFG,
ROCK1, KDF1, MACROH2A2, ZFP36, EXTL3, ZBED2, ERBIN, SHOC2, KRT36, DLL1, ETV4, NUMA1, DSG1, SRSF6, MAFF, TMEM79, MED1, CYP27B1
